microRNA set: GO0001934 positive regulation of protein phosphorylation
Species: Mus musculus
Database: miEAA, miRWalk GO mature

microRNAs (53):
- mmu-let-7b-5p
- mmu-mir-100
- mmu-miR-101a-3p
- mmu-miR-106b-5p
- mmu-miR-122-5p
- mmu-miR-124-3p
- mmu-miR-125b-5p
- mmu-mir-132
- mmu-miR-132-3p
- mmu-miR-133a-3p
- mmu-miR-136-5p
- mmu-miR-145a-5p
- mmu-miR-149-5p
- mmu-miR-150-5p
- mmu-miR-155-5p
- mmu-miR-15a-5p
- mmu-miR-16-5p
- mmu-miR-17-5p
- mmu-miR-181a-5p
- mmu-miR-182-5p
- mmu-miR-195a-5p
- mmu-miR-199a-5p
- mmu-miR-1a-3p
- mmu-miR-205-5p
- mmu-miR-20a-5p
- mmu-miR-20b-5p
- mmu-miR-223-3p
- mmu-miR-24-3p
- mmu-miR-26a-5p
- mmu-miR-297a-5p
- mmu-miR-298-5p
- mmu-mir-29a
- mmu-miR-29b-3p
- mmu-miR-301b-3p
- mmu-miR-324-3p
- mmu-miR-340-5p
- mmu-miR-34a-5p
- mmu-miR-34b-5p
- mmu-miR-351-5p
- mmu-miR-362-5p
- mmu-miR-370-3p
- mmu-miR-425-5p
- mmu-miR-449a-5p
- mmu-mir-483
- mmu-miR-503-5p
- mmu-miR-541-5p
- mmu-miR-709
- mmu-miR-758-3p
- mmu-miR-7b-5p
- mmu-miR-9-5p
- mmu-miR-92a-3p
- mmu-miR-93-5p
- mmu-mir-98
